# positive regulation of stress-activated protein kinase signaling cascade

Organism: Canis lupus familiaris
Source: Gene Ontology annotations
Aspect: biological process
Evidence codes: IEA electronic annotation

Any process that activates or increases the frequency, rate or extent of signaling via the stress-activated protein kinase signaling cascade.

Genes annotated directly (1):
- CD36 (CD36 molecule): involved in, IEA

Further genes annotated to more specific terms (8):
IL26 INAVA KLHDC10 PDCD10 SEMA4C STK25 TAOK2 TGFB2

Identifier: GO:0070304
Synonyms: positive regulation of SAPK signaling pathway; positive regulation of stress-activated protein kinase signaling pathway; positive regulation of stress-activated protein kinase signalling pathway; up regulation of stress-activated protein kinase signaling pathway; up-regulation of stress-activated protein kinase signaling pathway; upregulation of stress-activated protein kinase signaling pathway
Parent terms: is a regulation of stress-activated protein kinase signaling cascade; is a positive regulation of intracellular signal transduction
Regulates: positively regulates stress-activated protein kinase signaling cascade
Child terms with annotated genes: positive regulation of stress-activated MAPK cascade (8)
